# neuron development

Organism: Homo sapiens
Source: Harmonizome dataset GO Biological Process Annotations 2025
Set type: biological process
Association: gene-biological process associations from curated gene annotations
Measurement: association by literature curation

The process whose specific outcome is the progression of a neuron over time, from initial commitment of the cell to a specific fate, to the fully functional differentiated cell. (Gene Ontology, GO_0048666)

Genes (160):
ULK1 PBX2 RAB35 ZFYVE27 XBP1 RASGRF1 NRTN LGI4 TAOK1 LYN NTRK1 ATP8A2 GBA2 TENM3 SRF DTNBP1 TNXB AGER APOE NPY ATP7A NOVA2 ARL3 SAMD14 MICALL2
TBC1D23 STMN2 ATXN10 FAM151B PBX4 RAB13 NEDD4L MANF RB1 NCDN DMD CNTNAP2 BLOC1S5 STMN3 SH3GL2 ERCC6 RAB11A PALS1 SNAPIN SLC44A4 ADCYAP1 GPRIN1 ALK HMGB1 FRY
PTPRT UGDH POU4F1 PQBP1 HDGFL3 METAP2 ISL2 CDK5 INSM1 PTPRG PHOX2B TDP2 HS6ST1 PPP1R9B MAPRE2 CNTN4 BTG2 OPHN1 GDNF PTPRU STMN4 BLOC1S3 ACTL6B PTPRM ADGRF1
GPRIN3 PBX3 RUNX3 TMEM108 BICDL1 GBA1 FRYL RP1L1 ATCAY BLOC1S1 RYK UNK TGFB2 RAB6B STMN1 BLOC1S4 TENM4 CDK5R1 CAMSAP1 VAPA CLN5 CDH23 FLRT3 TENM2 DOCK7
NRXN1 PPT1 B4GALT6 EPHA5 LAMB1 CDK16 TENM1 MICALL1 CDNF VRK1 ASCL1 WNK1 GSK3B MAPT PRDM12 UNC5A TOR1A NLGN1 GRXCR1 STX3 POU3F2 PRMT1 NEDD4 UGCG GPRIN2
ETV1 MAP1B UHMK1 RAB6A PBX1 RUNX1 MYT1L TBC1D24 BLOC1S2 PTPRZ1 L1CAM LRP12 EHD1 PPP1R9A ROCK1 TBCD SMIM45 MEF2C EPHA8 SRRM4 GPM6A NTRK2 VPS13B THOC2 PTPRK
BLOC1S6 MAP4 LGI1 IL6 VSX1 RAPGEF2 B4GALT5 APP MYOC GLI2

Link: http://amigo.geneontology.org/amigo/term/GO:0048666
